# double-strand break repair via nonhomologous end joining

Organism: Rattus norvegicus
Source: Gene Ontology annotations
Aspect: biological process
Evidence codes: IBA biological aspect of ancestor; IEA electronic annotation; ISO sequence orthology; ISS sequence or structural similarity; NAS non-traceable author statement

The repair of a double-strand break in DNA in which the two broken ends are rejoined with little or no sequence complementarity. Information at the DNA ends may be lost due to the modification of broken DNA ends. This term covers instances of separate pathways, called classical (or canonical) and alternative nonhomologous end joining (C-NHEJ and A-NHEJ). These in turn may further branch into sub-pathways, but evidence is still unclear.

Genes annotated directly (14):
- Aplf (aprataxin and PNKP like factor): acts upstream of or within, ISO | involved in, ISO
- Cyren (cell cycle regulator of NHEJ): involved in, ISS; IBA; ISO
- Lig4 (DNA ligase 4): acts upstream of or within, ISO | involved in, IBA; IEA; ISO
- Mre11 (MRE11 double strand break repair nuclease): involved in, ISS; IBA; ISO
- Nhej1 (nonhomologous end-joining factor 1): involved in, ISS; IBA; IEA; ISO; 1 more
- Pnkp (polynucleotide kinase 3'-phosphatase): involved in, IBA; IEA; ISO
- Pola1 (DNA polymerase alpha 1, catalytic subunit): involved in, ISS; ISO
- Poll (DNA polymerase lambda): involved in, ISS; IBA; IEA; ISO
- Prkdc (protein kinase, DNA-activated, catalytic subunit): acts upstream of or within, ISO | involved in, IEA
- Prpf19 (pre-mRNA processing factor 19): involved in, ISS; ISO
- Rnf8 (ring finger protein 8): involved in, ISS; ISO
- Xrcc4 (X-ray repair cross complementing 4): acts upstream of or within, ISO | involved in, IBA; IEA; ISO
- Xrcc5 (X-ray repair cross complementing 5): involved in, IEA; IBA; ISO
- Xrcc6 (X-ray repair cross complementing 6): acts upstream of or within, ISO | involved in, IEA; IBA; ISO

Genes annotated directly: involved in, IEA; ISO (7):
Paxx, Xrcc1, Tp53bp1, Psmd14, Kdm2a, Smarcal1, Aste1

Genes annotated directly: involved in, IBA (6):
- Dclre1a (DNA cross-link repair 1A)
- Dclre1b (DNA cross-link repair 1B)
- Dclre1c (DNA cross-link repair 1C)
- Dntt (DNA nucleotidylexotransferase)
- Polb (DNA polymerase beta)
- Polm (DNA polymerase mu)

Genes annotated directly: acts upstream of or within, ISO (4):
Lig1, Lig3, Mlh1, Parp3

Genes annotated directly: involved in, ISO (10):
- Ercc1 (ERCC excision repair 1, endonuclease non-catalytic subunit)
- Ercc4 (ERCC excision repair 4, endonuclease catalytic subunit)
- Hmgb1 (high mobility group box 1)
- Hmgb2 (high mobility group box 2)
- Hmgb2l1 (high mobility group box 2-like 1)
- Hmgb2l2 (high mobility group box 2 like 2)
- Iffo1 (intermediate filament family orphan 1)
- Lmna (lamin A/C)
- Rnf168 (ring finger protein 168)
- Setmar (SET and mariner transposase domain methyltransferase)

Shown not to apply (2):
- Nsmce2 (NSE2 SUMO ligase component of SMC5/6 complex): involved in, ISO
- Smc5 (structural maintenance of chromosomes 5): involved in, ISO

Complexes and other annotated entities (1):
- Ku70:Ku80 complex: involved in, NAS PMID:9362500

Further genes annotated to more specific terms (13):
- Rhno1 (RAD9-HUS1-RAD1 interacting nuclear orphan 1)
- Hmces (5-hydroxymethylcytosine binding, ES cell specific)
- Nbn (nibrin)
- Ercc6l2 (ERCC excision repair 6 like 2)
- Topbp1 (DNA topoisomerase II binding protein 1)
- Bend2 (BEN domain containing 2)
- Ercc6 (ERCC excision repair 6, chromatin remodeling factor)
- Plk1 (polo-like kinase 1)
- Ercc8 (ERCC excision repair 8, CSA ubiquitin ligase complex subunit)
- Helq (helicase, POLQ-like)
- Polq (DNA polymerase theta)
- Zbtb7a (zinc finger and BTB domain containing 7A)
- Uvrag (UV radiation resistance associated)

Identifier: GO:0006303
Synonyms: NHEJ
Parent terms: is a double-strand break repair
Child terms with annotated genes: double-strand break repair via classical nonhomologous end joining (11); double-strand break repair via alternative nonhomologous end joining (8)
